Organism: Danio rerio
Source: Alliance of Genome Resources disease annotations
Evidence codes: IEA electronic annotation

Associated genes (1):
- clcnk (chloride voltage-gated channel K): implicated via orthology, IEA based on CLCNKA (Hsa), CLCNKB (Hsa)

Disease: Bartter disease type 4b
A Bartter disease that has material basis in simultaneous mutation in both the CLCNKA and CLCNKB genes.
Identifier: DOID:0110146
Synonyms: BARTS4B; Bartter Syndrome, Infantile, with Sensorineural Deafness; Bartter Syndrome, Type 4B; Bartter syndrome, type 4b, digenic; BARTTER SYNDROME, TYPE 4B, NEONATAL, WITH SENSORINEURAL DEAFNESS; BARTTER SYNDROME, TYPE 4B, WITH SENSORINEURAL DEAFNESS
Parent terms: is a sensorineural hearing loss; is a Bartter disease
